Set: Cogan's syndrome
Species: Homo sapiens
Database: Enrichr library Rare Diseases AutoRIF Gene Lists
Set type: genes associated with a disease
Resource: https://amp.pharm.mssm.edu/geneshot/

Genes (99):
ABO, ABR, AIPL1, APTX, AQP5, ARX, ASXL1, ASXL2, ASXL3, ATR, BAD, BCL2L1, BCL6, BCR, BOLL, BRCA1, C3, CAPS, CAPS2, CBS, CC2D2A, CCL11, CCL17, CCL22, CCL5,
CCR3, CCR4, CCR5, CD1A, CD2, CD28, CD34, CD4, CD5, CD52, CD68, CEACAM5, CGA, CIC, CPLANE1, CRP, CTLA4, CXCL12, CXCR4, DNAJC19, EBF3, EFL1, ELL, FAS, FASLG,
FAU, FIP1L1, GFAP, GHR, GHRH, GHRHR, IK, IL10, IL13, IL2, IL5, LAD1, MAL, MIF, MKI67, MPO, NACC1, NLRP3, NODAL, NPHP1, NPHP3, NPHP4, NR2E3, OMG, PARP1,
PCSK9, PDGFRA, PIP, PNKP, POLE, PRKN, PTPRJ, RAD51, RHO, RO60, RP1, RPE65, RPGR, RTEL1, SBDS, SETX, SRC, SYNJ1, TNF, TNN, TRIL, TRIO, XRCC1, ZMPSTE24
